GO term: basal body patch
Species: Mus musculus
Database: Gene Ontology annotations
Description: The region in the apical portion of multiciliated epithelial cells where the ciliary basal bodies cluster.
Identifier: GO:0120220
Synonyms: centriolar patch
Parent terms: is a cellular anatomical structure; part of apical part of cell
Aspect: cellular component
Evidence codes: IDA direct assay

Genes annotated directly (1):
- Actg1 (actin, gamma, cytoplasmic 1): located in, IDA (part of ependymal cell; part of actin cytoskeleton; part of apical part of cell) PMID:29891944
